# ZNF740 (zinc finger protein 740)

Organism: Homo sapiens
Source: ChEA3 tissue library, circulatory
Content: genes co-expressed with the factor in samples of this tissue

Co-expressed genes (300):
CTBP1 RCC2 CDS2 CTNNB1 TBCCD1 SMU1 MTA2 INTS3 MAZ HOMEZ BAP1 ATP5F1A SLC25A51 RAPGEF4 ZC3HAV1L HNRNPL ADAM17 DEDD CIAO3 PAX6 TRIM45 SET RNF215 ZNF786 GOLPH3L
SOX12 DNMT3A H4C15 COG8 SAMD12 SLITRK1 C2orf68 VSIG10 ZNF2 TMED4 ZBTB14 ICA1 YTHDF1 AC008686.1 TP53INP1 FEM1A DHTKD1 RHOXF2 FAM171B PEDS1 TOMM22 METTL9 RAD52 KSR2 SLC4A1
LYRM1 SALL4 TFAP2C GTF3C5 MEX3D FOXD2 RPS3AP46 ATG16L1 IL1RAPL1 GIPC2 FKBP9P1 ZNF285 GCM1 DCAKD SERPINB9 CNOT9 RAB3D DDX52 RP11-111F16.2 TTL FAM110D ZDHHC8BP TRIML2 MARCKSL1P2 FKBP1C
MTR WNT3 FUT2BP RHOXF2B DNAJA2 ETV6 YY1 GDF11 HERPUD2 ST3GAL2 FANCF GRIN2A PITX1 SCAND3 RNF122 PLAG1 FZD5 LSM14B RBM15B SLC29A4 HNRNPA0 NUTF2 SNRNP40 HTATSF1P1 EIF5AP2
RP1-190J20.2 TCTN2 TBX6 PRRT2 ARX PCBP2 NOG KLHL34 FLCN SENP5 GJD2 METTL2A TAPBP KIF3B CNOT7 SLC25A48 RP11-24B13.2 EEF1A1P31 HMGN2P17 UBXN6 ANKRD36BP1 RAB26 ABC13-47656900H15.1 SLITRK2 PHC1
RP1-296G17.3 PCDHA5 RP5-928E24.4 GRM3 HOMER2 TBR1 WDR36 LEAP2 CRB1 RP11-401N16.2 DNAJB5P1 Z97634.3 WDR55 AC004386.4 AC091493.1 KAT7 HNF4A MYO3B MARCHF6 APOOL CTC-479C5.12 CFAP157 BICDL2 PNPO TUBA5P
SHISA2 DFFB RP1-283E3.4 CTD-2369P2.10 PDGFA KLHDC7A FANCD2 RPS13P2 RNF2 IFNL3P1 LYPD4 RIPPLY3 DLX6 C19orf67 USP27X IBA57 RP11-154D6.2 RIN2 OR9Q1 AC013470.8 NCR1 LLNLF-187D8.1 PPM1N CACNA1E AC013474.4
AC006509.7 MIR1915HG RP11-354K4.1 ARPC4 RP11-791G16.2 ZNF114 GPRASP3 AMER3 RP11-113I24.1 SIX3 BCL10 SLC17A8 SLC60A2P1 UNGP1 DCAF12 SYT12 ARF6 GGT6 ZNF462 PCNX2 DMWD SLC3A1 FAM124A UBTFL11 NEK8
GAN SHH TCF24 OR7E162P APOBEC3F MSI1 UBTFL9 TTLL2 PAN3 TMEM64 GFOD1 CDK9 ARK2C ARID3A RP11-629F19.1 LRRC4C OLA1P2 ASIC2 ZBTB3 RND2 ADNP FFAR2 AC073055.2 ZBTB8A FAM76A
ZNF688 ITPRIPL1 FOXK1 RP11-492D6.3 RP11-613H2.2 METTL16 ZNF99 UPK3BL1 POLD3 MKNK2 ASB8 PPIL6 MIXL1 PUS7 DCLRE1C TGIF2 FRG2HP PPP3CA LDLRAD1 ERC2 AC009947.2 AC079907.1 AC096553.5 CDY10P CDY2A
CYP3A54P IGLVI-68 MRPL42P3 MRPS18BP1 OR4C12 RP1-276J11.3 RP11-317P15.6 RP11-338I24.1 RP11-340I6.11 RP11-356K22.1 RP11-44I10.5 RP11-536C10.11 RP13-644M16.2 RP5-901A4.5 RPP40P1 TRIM64DP ZNF736P11Y ZNF736P3Y CELF5 KLLN ZNF747 CIROZ TMEM183A NMD3 RP11-521P1.1
ASB7 SOCS2 PATJ PELI2 RP11-575N15.1 ARHGAP44 HOXA3 GABBR2 PRELID2 MOCS3 POTEI SLAIN1 ZCCHC3 JUND GBP1P1 CNEP1R1 RP11-628J14.1 PDZD7 SENP7 SULT1A1 PNPLA1 SLC35F1 MAP3K9 KRT17P6 PAQR7
